Organism: Gallus gallus
Source: Gene Ontology annotations
Aspect: cellular component
Evidence codes: IEA electronic annotation

Genes annotated directly (2):
- DHX33 (DEAH (Asp-Glu-Ala-His) box polypeptide 33): part of, IEA
- NLRP3 (NLR family pyrin domain containing 3): part of, IEA

Further genes annotated to more specific terms (2):
- CARD8 (caspase recruitment domain family, member 8)
- CASP1 (caspase 1)

GO term: canonical inflammasome complex
A cytosolic protein complex that is capable of activating caspase-1.
Identifier: GO:0061702
Parent terms: is a protein-containing complex; part of cytosol
Child terms with annotated genes: IPAF inflammasome complex (1); NLRP3 inflammasome complex (3); AIM2 inflammasome complex (1)
